Organism: Mus musculus
Source: miEAA, miRPathDB GO Biological process mature

microRNAs (2):
mmu-miR-133a-3p, mmu-miR-133b-3p

microRNA set: negative regulation of mesoderm development
